Set: CHD1 (part 1 of 4)
Species: Homo sapiens
Database: Harmonizome dataset ENCODE Transcription Factor Targets
Description: chromodomain helicase DNA binding protein 1. The CHD family of proteins is characterized by the presence of chromo (chromatin organization modifier) domains and SNF2-related helicase/ATPase domains. CHD genes alter gene expression possibly by modification of chromatin structure thus altering access of the transcriptional apparatus to its chromosomal DNA template. [provided by RefSeq, Jul 2008] (NCBI Entrez Gene Database, 1105)
Link: http://www.ncbi.nlm.nih.gov/gene/1105
Set type: transcription factor
Association: target gene-transcription factor associations by binding of transcription factor near transcription start site of gene
Measurement: transcription factor DNA-binding by ChIP-seq

Genes (10924):
A1BG A1BG-AS1 A1CF A2ML1 A4GALT A4GNT AAAS AACS AADACL2 AADACL3 AADAT AAGAB AAK1 AAMDC AAMP AANAT AAR2 AARD AARS1 AARS2 AARSD1 AASDH AASDHPPT AASS AATF
ABAT ABCA1 ABCA11P ABCA12 ABCA15P ABCA17P ABCA2 ABCA3 ABCA5 ABCA7 ABCA8 ABCA9 ABCB10 ABCB4 ABCB6 ABCB7 ABCB8 ABCB9 ABCC1 ABCC10 ABCC11 ABCC12 ABCC13 ABCC3 ABCC4
ABCC5 ABCC8 ABCC9 ABCD1 ABCD2 ABCD3 ABCD4 ABCE1 ABCF2 ABCF3 ABCG1 ABCG2 ABCG4 ABHD1 ABHD10 ABHD11 ABHD12 ABHD12B ABHD13 ABHD14A ABHD14A-ACY1 ABHD14B ABHD15 ABHD16A ABHD16B
ABHD17A ABHD17B ABHD17C ABHD18 ABHD2 ABHD3 ABHD4 ABHD5 ABHD6 ABHD8 ABI1 ABI2 ABI3 ABITRAM ABL1 ABL2 ABLIM2 ABO ABR ABRA ABRACL ABRAXAS1 ABRAXAS2 ABT1 ABTB1
ABTB2 ABTB3 ACAA1 ACAA2 ACACA ACAD10 ACAD11 ACAD8 ACAD9 ACADL ACADM ACADS ACADSB ACADVL ACAN ACAP1 ACAP2 ACAP3 ACAT1 ACAT2 ACBD3 ACBD4 ACBD5 ACBD6 ACBD7
ACCS ACD ACE ACER2 ACER3 ACHE ACIN1 ACKR3 ACLY ACO1 ACO2 ACOT1 ACOT12 ACOT13 ACOT2 ACOT4 ACOT6 ACOT7 ACOT8 ACOT9 ACOX1 ACOX2 ACOX3 ACOXL ACP1
ACP2 ACP3 ACP5 ACP6 ACP7 ACR ACRBP ACSF2 ACSF3 ACSL1 ACSL3 ACSL4 ACSL5 ACSL6 ACSM1 ACSM3 ACSM4 ACSM6 ACSS1 ACSS2 ACSS3 ACTA1 ACTA2 ACTB ACTBL2
ACTC1 ACTG1 ACTL10 ACTL6A ACTL6B ACTL7A ACTMAP ACTN1 ACTN2 ACTN3 ACTN4 ACTR10 ACTR1A ACTR1B ACTR2 ACTR3 ACTR3B ACTR3C ACTR5 ACTR6 ACTR8 ACTRT1 ACTRT2 ACTRT3 ACVR1
ACVR1B ACVR1C ACVR2A ACVR2B ACVRL1 ACY1 ACY3 ACYP1 ACYP2 ADA ADAM10 ADAM11 ADAM12 ADAM15 ADAM17 ADAM18 ADAM19 ADAM1A ADAM22 ADAM23 ADAM28 ADAM29 ADAM30 ADAM32 ADAM33
ADAM3A ADAM8 ADAM9 ADAMTS1 ADAMTS10 ADAMTS12 ADAMTS13 ADAMTS14 ADAMTS15 ADAMTS16 ADAMTS17 ADAMTS18 ADAMTS19 ADAMTS2 ADAMTS20 ADAMTS3 ADAMTS4 ADAMTS5 ADAMTS6 ADAMTS7 ADAMTS8 ADAMTS9 ADAMTS9-AS2 ADAMTSL1 ADAMTSL3
ADAMTSL4 ADAMTSL5 ADAP1 ADAP2 ADAR ADARB1 ADARB2 ADAT1 ADAT2 ADAT3 ADCK1 ADCK2 ADCK5 ADCY1 ADCY2 ADCY3 ADCY4 ADCY5 ADCY6 ADCY7 ADCY8 ADCY9 ADCYAP1 ADD1 ADD2
ADD3 ADGRA1 ADGRA3 ADGRB2 ADGRB3 ADGRD1 ADGRD2 ADGRE1 ADGRE2 ADGRE5 ADGRF1 ADGRF2P ADGRF3 ADGRG2 ADGRG3 ADGRG5 ADGRG6 ADGRG7 ADGRL1 ADGRL2 ADGRL4 ADGRV1 ADH1A ADH4 ADH5
ADH6 ADHFE1 ADI1 ADIG ADIPOR1 ADIPOR2 ADIRF ADISSP ADK ADM ADM2 ADM5 ADNP ADNP2 ADO ADORA1 ADORA2A ADORA2B ADPGK ADPRH ADPRHL1 ADPRM ADPRS ADRA1A ADRA1B
ADRA1D ADRA2A ADRA2B ADRA2C ADRB1 ADRB2 ADRB3 ADRM1 ADSL ADSS1 ADSS2 ADTRP AEBP1 AEBP2 AEN AFAP1 AFAP1-AS1 AFAP1L1 AFAP1L2 AFDN AFDN-DT AFF1 AFF2 AFF3 AFF4
AFG1L AFG3L1P AFG3L2 AFMID AFTPH AGA AGAP1 AGAP11 AGAP2 AGAP3 AGBL2 AGBL3 AGBL5 AGER AGFG1 AGFG2 AGGF1 AGK AGL AGMAT AGO1 AGO2 AGO3 AGO4 AGPAT1
AGPAT2 AGPAT3 AGPAT4 AGPAT5 AGPS AGRN AGTPBP1 AGTR1 AGTRAP AGXT2 AHCTF1 AHCY AHCYL1 AHCYL2 AHDC1 AHI1 AHI1-DT AHNAK AHNAK2 AHR AHSA1 AHSA2P AHSG AHSP AICDA
AIDA AIF1L AIFM1 AIFM2 AIFM3 AIG1 AIM2 AIMP1 AIMP2 AIP AIRE AIRIM AJAP1 AJM1 AJUBA AK1 AK2 AK3 AK4 AK5 AK7 AK8 AK9 AKAIN1 AKAP1
AKAP10 AKAP11 AKAP12 AKAP13 AKAP17A AKAP4 AKAP5 AKAP6 AKAP7 AKAP8 AKAP8L AKAP9 AKIP1 AKIRIN1 AKIRIN2 AKNA AKNAD1 AKR1A1 AKR1B1 AKR1B10 AKR1B15 AKR1C1 AKR1C3 AKR1C8 AKR1D1
AKR1E2 AKR7A2 AKT1 AKT1S1 AKT2 AKTIP ALAD ALAS1 ALAS2 ALCAM ALDH16A1 ALDH18A1 ALDH1A1 ALDH1A2 ALDH1A3 ALDH1B1 ALDH1L1 ALDH1L2 ALDH2 ALDH3A2 ALDH3B1 ALDH4A1 ALDH5A1 ALDH6A1 ALDH7A1
ALDH8A1 ALDH9A1 ALDOA ALDOC ALG1 ALG10 ALG10B ALG11 ALG12 ALG13 ALG14 ALG2 ALG3 ALG5 ALG6 ALG8 ALG9 ALK ALKAL1 ALKAL2 ALKBH1 ALKBH2 ALKBH3 ALKBH4 ALKBH5
ALKBH6 ALKBH7 ALKBH8 ALMS1 ALOX12 ALOX12P2 ALOX15 ALOX15B ALOX5 ALOXE3 ALPK1 ALPK2 ALPK3 ALPL ALS2 ALS2CL ALX1 ALX3 ALX4 ALYREF AMACR AMD1 AMD1P2 AMDHD1 AMDHD2
AMER1 AMER2 AMER3 AMFR AMHR2 AMIGO1 AMIGO2 AMIGO3 AMMECR1 AMMECR1L AMN1 AMOT AMOTL1 AMOTL2 AMPD2 AMPD3 AMPH AMT AMZ2 AMZ2P1 ANAPC1 ANAPC10 ANAPC11 ANAPC13 ANAPC15
ANAPC16 ANAPC2 ANAPC4 ANAPC5 ANAPC7 ANG ANGEL1 ANGEL2 ANGPT1 ANGPT2 ANGPTL1 ANGPTL2 ANGPTL4 ANGPTL5 ANGPTL6 ANK1 ANK2 ANK3 ANKAR ANKDD1A ANKEF1 ANKFY1 ANKH ANKHD1 ANKHD1-EIF4EBP3
ANKIB1 ANKK1 ANKLE1 ANKLE2 ANKMY1 ANKMY2 ANKRA2 ANKRD1 ANKRD10 ANKRD11 ANKRD12 ANKRD13A ANKRD13C ANKRD13C-DT ANKRD13D ANKRD16 ANKRD17 ANKRD18A ANKRD18B ANKRD18DP ANKRD19P ANKRD2 ANKRD20A11P ANKRD24 ANKRD26
ANKRD27 ANKRD28 ANKRD29 ANKRD30BL ANKRD31 ANKRD33 ANKRD33B ANKRD34A ANKRD34B ANKRD34C ANKRD35 ANKRD36 ANKRD36B ANKRD36BP1 ANKRD36BP2 ANKRD37 ANKRD39 ANKRD40 ANKRD40CL ANKRD42 ANKRD44 ANKRD45 ANKRD46 ANKRD49 ANKRD50
ANKRD52 ANKRD53 ANKRD54 ANKRD55 ANKRD6 ANKRD62P1-PARP4P3 ANKRD63 ANKRD65 ANKRD7 ANKRD9 ANKS1A ANKS1B ANKS3 ANKS6 ANKZF1 ANLN ANO10 ANO2 ANO3 ANO4 ANO5 ANO6 ANO8 ANOS1 ANP32A
ANP32A-IT1 ANP32B ANP32E ANPEP ANTKMT ANTXR1 ANTXR2 ANTXRL ANXA1 ANXA11 ANXA2 ANXA2P1 ANXA2P3 ANXA2R ANXA3 ANXA4 ANXA5 ANXA6 ANXA7 AOAH AOC2 AOPEP AOX1 AP1AR AP1B1
AP1G1 AP1G2 AP1M1 AP1M2 AP1S1 AP1S2 AP1S3 AP2A1 AP2A2 AP2B1 AP2M1 AP2S1 AP3B1 AP3B2 AP3D1 AP3M1 AP3M2 AP3S1 AP3S2 AP4B1 AP4E1 AP4M1 AP4S1 AP5M1 AP5S1
AP5Z1 APAF1 APBA1 APBA2 APBA3 APBB1 APBB1IP APBB2 APBB3 APC APC2 APCDD1 APEH APEX1 APEX2 APH1A APH1B API5 APIP APLF APLN APLNR APLP1 APLP2 APMAP
APOA1 APOA2 APOA4 APOA5 APOB APOBEC1 APOBEC2 APOBEC3B APOBEC3C APOBEC3D APOBEC3F APOBEC3G APOBEC3H APOBEC4 APOBR APOC1 APOC2 APOC4 APOC4-APOC2 APOD APOE APOF APOL1 APOL2 APOL4
APOL5 APOL6 APOLD1 APOM APOO APOOL APP APPBP2 APPL1 APPL2 APRG1 APRT APTX AQP10 AQP11 AQP3 AQP4 AQP4-AS1 AQP5 AQP6 AQP7 AQP8 AQP9 AQR AR
ARAF ARAP1 ARAP2 ARAP3 ARB2A ARB2BP ARC ARCN1 AREL1 ARF1 ARF3 ARF4 ARF5 ARF6 ARFGAP1 ARFGAP2 ARFGAP3 ARFGEF1 ARFGEF2 ARFGEF3 ARFIP1 ARFIP2 ARFRP1 ARG2 ARGFX
ARGLU1 ARHGAP1 ARHGAP10 ARHGAP11A ARHGAP11B ARHGAP12 ARHGAP15 ARHGAP17 ARHGAP18 ARHGAP19 ARHGAP19-SLIT1 ARHGAP20 ARHGAP21 ARHGAP22 ARHGAP23 ARHGAP24 ARHGAP25 ARHGAP26 ARHGAP27 ARHGAP27P1 ARHGAP29 ARHGAP30 ARHGAP31 ARHGAP32 ARHGAP33
ARHGAP35 ARHGAP4 ARHGAP40 ARHGAP42 ARHGAP44 ARHGAP45 ARHGAP5 ARHGAP5-AS1 ARHGAP6 ARHGAP9 ARHGDIA ARHGDIB ARHGEF1 ARHGEF10 ARHGEF11 ARHGEF12 ARHGEF16 ARHGEF17 ARHGEF18 ARHGEF19 ARHGEF2 ARHGEF25 ARHGEF26 ARHGEF26-AS1 ARHGEF28
ARHGEF3 ARHGEF37 ARHGEF38 ARHGEF39 ARHGEF4 ARHGEF40 ARHGEF6 ARHGEF7 ARHGEF9 ARID1A ARID1B ARID2 ARID3A ARID3B ARID3C ARID4A ARID4B ARID5A ARID5B ARIH1 ARIH2 ARIH2OS ARK2N ARL1 ARL10
ARL11 ARL13B ARL14 ARL14EP ARL15 ARL16 ARL2 ARL2-SNX15 ARL2BP ARL3 ARL4A ARL4C ARL4D ARL5A ARL5B ARL5C ARL6 ARL6IP1 ARL6IP4 ARL6IP5 ARL6IP6 ARL8A ARL8B ARL9 ARLN
ARMC1 ARMC10 ARMC12 ARMC2 ARMC3 ARMC5 ARMC6 ARMC7 ARMC8 ARMC9 ARMCX1 ARMCX2 ARMCX3 ARMCX4 ARMCX5 ARMCX5-GPRASP2 ARMCX6 ARMH1 ARMH3 ARMH4 ARNT ARNT2 ARPC1A ARPC1B ARPC2
ARPC3 ARPC4 ARPC4-TTLL3 ARPC5 ARPC5L ARPIN ARPIN-AP3S2 ARPP19 ARRB1 ARRB2 ARRDC1 ARRDC1-AS1 ARRDC2 ARRDC3 ARRDC4 ARSA ARSB ARSD ARSG ARSI ARSJ ARSK ARSL ART1 ART4
ART5 ARTN ARV1 ARVCF AS3MT ASAH1 ASAH2B ASAP1 ASAP2 ASAP3 ASB1 ASB13 ASB15 ASB16 ASB16-AS1 ASB2 ASB3 ASB4 ASB6 ASB7 ASB8 ASB9P1 ASCC1 ASCC2 ASCC3
ASCL1 ASCL2 ASCL3 ASCL4 ASF1A ASF1B ASGR1 ASGR2 ASH1L ASH2L ASIC1 ASIC2 ASIP ASL ASMT ASMTL-AS1 ASNS ASNSD1 ASPH ASPHD1 ASPHD2 ASPM ASPN ASPNAT ASPRV1
ASPSCR1 ASRGL1 ASS1 ASTE1 ASTL ASTN1 ASTN2 ASXL1 ASXL2 ASXL3 ATAD1 ATAD2 ATAD2B ATAD3A ATAD3B ATAD5 ATCAY ATE1 ATF1 ATF2 ATF3 ATF4 ATF5 ATF6 ATF6B
ATF7 ATF7IP ATF7IP2 ATG10 ATG101 ATG12 ATG13 ATG14 ATG16L1 ATG16L2 ATG2A ATG2B ATG3 ATG4A ATG4B ATG4C ATG4D ATG5 ATG7 ATG9A ATIC ATL1 ATL2 ATL3 ATM
ATMIN ATN1 ATOH1 ATOH7 ATOH8 ATOSA ATOSB ATOX1 ATP10A ATP10D ATP11A ATP11B ATP11C ATP12A ATP13A1 ATP13A2 ATP13A3 ATP13A4 ATP1A1 ATP1A1-AS1 ATP1A3 ATP1B1 ATP1B2 ATP1B3 ATP1B4
ATP2A1 ATP2A2 ATP2A3 ATP2B2 ATP2B4 ATP2C1 ATP2C2 ATP4A ATP5F1A ATP5F1B ATP5F1C ATP5F1D ATP5F1E ATP5IF1 ATP5MC1 ATP5MC2 ATP5MC3 ATP5ME ATP5MF ATP5MF-PTCD1 ATP5MG ATP5MJ ATP5PB ATP5PD ATP5PF
ATP5PO ATP6AP1 ATP6AP2 ATP6V0A1 ATP6V0A2 ATP6V0A4 ATP6V0B ATP6V0C ATP6V0D1 ATP6V0E1 ATP6V0E2 ATP6V1A ATP6V1B2 ATP6V1C1 ATP6V1C2 ATP6V1D ATP6V1E1 ATP6V1E2 ATP6V1F ATP6V1G1 ATP6V1G2 ATP6V1G3 ATP6V1H ATP7A ATP7B
ATP8A1 ATP8A2 ATP8B1 ATP8B2 ATP8B3 ATP8B4 ATP8B5P ATP9A ATP9B ATPAF1 ATPAF2 ATPSCKMT ATR ATRAID ATRIP ATRN ATRNL1 ATRX ATXN1 ATXN10 ATXN1L ATXN2 ATXN2L ATXN3 ATXN3L
ATXN7 ATXN7L1 ATXN7L2 ATXN7L3 ATXN7L3B ATXN8OS AUH AUNIP AUP1 AURKA AURKAIP1 AURKB AURKC AUTS2 AVEN AVIL AVL9 AVP AVPI1 AVPR1A AVPR1B AVPR2 AXDND1 AXIN1 AXIN2
AXL AZGP1 AZGP1P1 AZI2 AZIN1 AZIN2 B2M B3GALNT1 B3GALNT2 B3GALT1 B3GALT2 B3GALT4 B3GALT5 B3GALT5-AS1 B3GALT6 B3GAT1 B3GAT2 B3GAT3 B3GLCT B3GNT1 B3GNT2 B3GNT4 B3GNT5 B3GNT6 B3GNT7
B3GNT8 B4GALNT1 B4GALNT2 B4GALNT3 B4GALNT4 B4GALT1 B4GALT2 B4GALT3 B4GALT4 B4GALT5 B4GALT6 B4GALT7 B9D1 B9D2 BAALC BAALC-AS2 BABAM1 BABAM2 BACC1 BACE1 BACE1-AS BACH1 BACH2 BAD BAG1
BAG2 BAG3 BAG4 BAG5 BAGE BAGE2 BAGE3 BAGE4 BAGE5 BAHCC1 BAHD1 BAIAP2 BAIAP2L1 BAIAP3 BAK1 BAMBI BANF1 BANF2 BANK1 BANP BAP1 BARD1 BARHL1 BARHL2 BARX1
BARX2 BASP1 BASP1-AS1 BATF BATF2 BATF3 BAX BAZ1A BAZ1B BAZ2A BAZ2B BBC3 BBIP1 BBLN BBOF1 BBOX1 BBS1 BBS10 BBS12 BBS2 BBS4 BBS5 BBS7 BBS9 BBX
BCAM BCAN BCAP29 BCAP31 BCAR1 BCAR3 BCAS1 BCAS2 BCAS3 BCAS4 BCAT1 BCAT2 BCCIP BCDIN3D BCKDHA BCKDHB BCKDK BCL10 BCL11A BCL11B BCL2 BCL2A1 BCL2L1 BCL2L10 BCL2L11
BCL2L12 BCL2L13 BCL2L14 BCL2L2 BCL2L2-PABPN1 BCL3 BCL6 BCL6B BCL7A BCL7B BCL7C BCL9 BCL9L BCLAF1 BCLAF3 BCO1 BCOR BCORL1 BCR BCRP2 BCS1L BDH1 BDH2 BDKRB1 BDKRB2
BDNF BDNF-AS BDP1 BEAN1 BECN1 BEGAIN BEND3 BEND4 BEND5 BEND6 BEND7 BEST1 BEST2 BEST3 BEST4 BET1 BET1L BEX1 BEX2 BEX3 BEX4 BFAR BGLAP BHLHA9 BHLHE22
BHLHE23 BHLHE40 BHLHE41 BHMT BICC1 BICD1 BICD2 BICDL1 BICDL2 BICDL3P BICRA BICRAL BID BIK BIN1 BIN2 BIN3 BIRC2 BIRC3 BIRC5 BIRC6 BIVM BIVM-ERCC5 BKGD BLCAP
BLK BLM BLMH BLNK BLOC1S1 BLOC1S1-RDH5 BLOC1S2 BLOC1S3 BLOC1S4 BLOC1S5 BLOC1S5-TXNDC5 BLOC1S6 BLTP1 BLTP2 BLVRA BLVRB BLZF1 BMAL1 BMAL2 BMERB1 BMF BMI1 BMP1 BMP10 BMP2
BMP2K BMP3 BMP4 BMP6 BMP7 BMP8A BMP8B BMPER BMPR1A BMPR1B BMPR2 BMS1 BMS1P4 BNC1 BNC2 BNIP1 BNIP2 BNIP3 BNIP3L BNIPL BOC BOD1 BOD1L1 BOK BOK-AS1
BOLA1 BOLA3 BOLA3-DT BOLL BOP1 BORA BORCS5 BORCS6 BORCS7 BORCS7-ASMT BORCS8 BORCS8-MEF2B BPGM BPHL BPIFA3 BPIFA4P BPIFB2 BPNT1 BPNT2 BPTF BRAF BRAP BRAT1 BRCA1 BRCA2
BRCC3 BRD1 BRD10 BRD3 BRD3OS BRD4 BRD7 BRD8 BRD9 BRF1 BRF2 BRI3 BRI3BP BRICD5 BRINP1 BRINP2 BRINP3 BRIP1 BRIX1 BRK1 BRME1 BRMS1 BRMS1L BROX BRPF1
BRPF3 BRSK1 BRSK2 BRWD1 BRWD1-AS1 BRWD3 BSCL2 BSDC1 BSG BSN BSN-DT BSND BSPRY BST2 BTAF1 BTBD1 BTBD10 BTBD16 BTBD18 BTBD19 BTBD2 BTBD3 BTBD6 BTBD7 BTBD8
BTBD9 BTC BTD BTF3 BTF3L4 BTF3P11 BTG1 BTG2 BTG3 BTG4 BTK BTLA BTN1A1 BTN2A1 BTN2A2 BTN2A3P BTN3A1 BTN3A2 BTN3A3 BTNL8 BTRC BUB1 BUB1B BUB3 BUD13
BUD31 BYSL BZW1 BZW2 C10orf53 C10orf55 C10orf67 C10orf88 C10orf90 C10orf95 C11orf24 C11ORF48 C11orf52 C11orf58 C11orf65 C11orf68 C11orf71 C11orf86 C11orf87 C11orf91 C11orf96 C12orf42 C12orf43 C12orf56 C12orf57
C12orf60 C12orf75 C14orf119 C14orf132 C14orf180 C14orf39 C14orf93 C15orf40 C15orf61 C15orf62 C16orf46 C16orf54 C16orf78 C16orf86 C16orf95 C17orf100 C17orf107 C17orf58 C17orf67 C17orf75 C17orf78 C18ORF21 C18orf32 C18orf54 C19orf12
C19orf25 C19orf33 C19orf38 C19orf44 C19orf47 C19orf48P C19orf53 C19orf73 C19orf81 C1D C1GALT1 C1GALT1C1 C1orf115 C1orf116 C1orf122 C1orf159 C1orf174 C1orf198 C1orf21 C1orf210 C1orf216 C1orf220 C1orf226 C1orf35 C1orf50
C1orf52 C1orf53 C1orf54 C1orf56 C1orf74 C1orf94 C1QA C1QB C1QBP C1QL1 C1QL2 C1QL3 C1QL4 C1QTNF1 C1QTNF12 C1QTNF2 C1QTNF3 C1QTNF4 C1QTNF5 C1QTNF6 C1QTNF8 C1R C1RL C1RL-AS1 C1S
C20orf141 C20orf144 C20orf202 C20orf203 C20orf204 C20orf96 C21orf58 C21orf91 C21orf91-OT1 C22orf15 C22orf23 C22orf31 C22orf39 C22orf46P C2CD2 C2CD2L C2CD3 C2CD4A C2CD4B C2CD4C C2CD4D C2CD5 C2orf15 C2orf42 C2orf68
C2orf69 C2orf72 C2orf76 C2orf80 C3AR1 C3orf18 C3orf38 C3orf49 C3orf52 C3orf62 C3orf70 C3orf80 C4orf33 C4orf36 C4orf46 C5 C5AR2 C5orf15 C5orf22 C5orf24 C5orf34 C5orf46 C5orf47 C5orf52 C5orf63
C6orf118 C6orf120 C6orf132 C6orf141 C6orf52 C6orf62 C6orf89 C7 C7orf25 C7orf33 C7orf57 C8G C8orf33 C8orf34 C8orf44 C8orf44-SGK3 C8orf48 C8orf58 C8orf76 C8orf82 C9 C9orf152 C9orf153 C9orf163 C9orf40
C9orf43 C9orf72 C9orf78 C9orf85 CA10 CA11 CA12 CA13 CA14 CA2 CA3 CA4 CA5B CA5BP1 CA7 CA8 CA9 CAAP1 CAB39 CAB39L CABCOCO1 CABIN1 CABLES1 CABLES2 CABP1
CABP4 CABP7 CABYR CACFD1 CACHD1 CACNA1A CACNA1C CACNA1D CACNA1E CACNA1F CACNA1G CACNA1H CACNA1S CACNA2D1 CACNA2D2 CACNA2D3 CACNA2D4 CACNB1 CACNB2 CACNB3 CACNB4 CACNG1 CACNG2 CACNG3 CACNG4
CACNG6 CACNG8 CACTIN CACTIN-AS1 CACUL1 CACYBP CAD CADM1 CADM2 CADM3 CADM4 CADPS CADPS2 CAGE1 CAHM CALB1 CALB2 CALCA CALCB CALCOCO1 CALCOCO2 CALCR CALCRL CALD1 CALHM2
CALHM5 CALHM6 CALM1 CALM2 CALM3 CALN1 CALR CALR3 CALU CALY CAMK1 CAMK1D CAMK2A CAMK2D CAMK2G CAMK2N1 CAMK2N2 CAMK4 CAMKK1 CAMKK2 CAMKMT CAMKV CAMLG CAMSAP1 CAMSAP2
CAMSAP3 CAMTA1 CAMTA2 CAND1 CAND2 CANT1 CANX CAP1 CAP2 CAPG CAPN1 CAPN10 CAPN12 CAPN13 CAPN14 CAPN15 CAPN2 CAPN3 CAPN5 CAPN6 CAPN7 CAPN8 CAPNS1 CAPNS2 CAPRIN1
CAPRIN2 CAPS CAPS2 CAPZA1 CAPZA2 CAPZB CARD10 CARD11 CARD19 CARD6 CARD8 CARD8-AS1 CARD9 CARF CARHSP1 CARINH CARM1 CARMIL1 CARMIL3 CARMN CARNMT1 CARNS1 CARS1 CARS2 CARTPT
CASC15 CASC2 CASC3 CASD1 CASK CASKIN1 CASKIN2 CASP1 CASP10 CASP2 CASP3 CASP4 CASP6 CASP7 CASP8 CASP8AP2 CASP9 CASR CAST CASTOR1 CASTOR3P CAT CATSPER2P1 CATSPER4 CATSPERD
CATSPERE CATSPERG CAV1 CAV2 CAV3 CAVIN4 CBARP CBFA2T2 CBFA2T3 CBFB CBL CBLB CBLC CBLL1 CBLN3 CBLN4 CBR1 CBR3 CBR4 CBS CBX1 CBX2 CBX3 CBX3P2 CBX4
CBX5 CBX6 CBX7 CBX8 CBY1 CBY3 CC2D1A CC2D1B CC2D2A CC2D2B CCAR1 CCAR2 CCBE1 CCDC102A CCDC102B CCDC106 CCDC107 CCDC110 CCDC112 CCDC116 CCDC117 CCDC12 CCDC120 CCDC121 CCDC122
CCDC124 CCDC126 CCDC127 CCDC13 CCDC134 CCDC136 CCDC137 CCDC138 CCDC14 CCDC140 CCDC141 CCDC142 CCDC144NL CCDC146 CCDC148 CCDC15 CCDC150 CCDC152 CCDC157 CCDC159 CCDC160 CCDC162P CCDC163 CCDC167 CCDC169
CCDC169-SOHLH2 CCDC17 CCDC170 CCDC171 CCDC172 CCDC174 CCDC175 CCDC177 CCDC178 CCDC18 CCDC180 CCDC181 CCDC183 CCDC184 CCDC186 CCDC191 CCDC196 CCDC197 CCDC22 CCDC24 CCDC25 CCDC28A CCDC28B CCDC3 CCDC32
CCDC33 CCDC34 CCDC38 CCDC39 CCDC40 CCDC42 CCDC43 CCDC47 CCDC50 CCDC51 CCDC57 CCDC59 CCDC6 CCDC61 CCDC62 CCDC63 CCDC66 CCDC68 CCDC69 CCDC7 CCDC71 CCDC71L CCDC73 CCDC74A CCDC77
CCDC78 CCDC8 CCDC80 CCDC81 CCDC82 CCDC83 CCDC85A CCDC85B CCDC85C CCDC86 CCDC87 CCDC88A CCDC88B CCDC88C CCDC89 CCDC9 CCDC90B CCDC92 CCDC93 CCDC97 CCDC9B CCER1 CCIN CCKAR CCKBR
CCL1 CCL16 CCL18 CCL19 CCL2 CCL21 CCL22 CCL24 CCL26 CCL27 CCL28 CCL3 CCL4 CCL5 CCL7 CCM2 CCM2L CCN1 CCN2 CCN3 CCNA1 CCNA2 CCNB1 CCNB1IP1 CCNB2
CCNC CCND1 CCND2 CCND3 CCNDBP1 CCNE1 CCNE2 CCNF CCNG1 CCNG2 CCNH CCNI CCNI2 CCNJ CCNJL CCNK CCNL1 CCNL2 CCNO CCNP CCNQ CCNQP1 CCNT1 CCNT2 CCNYL1
CCP110 CCPG1 CCR1 CCR10 CCR3 CCR4 CCR6 CCR8 CCR9 CCRL2 CCS CCSAP CCSER1 CCSER2 CCT2 CCT3 CCT4 CCT5 CCT6A CCT6A2P CCT6A3P CCT6B CCT7 CCT8 CCT8L2
CD101 CD109 CD14 CD151 CD160 CD163L1 CD164 CD164L2 CD177 CD180 CD19 CD1C CD1D CD2 CD200 CD200R1 CD209 CD22 CD24 CD244 CD247 CD248 CD27 CD274 CD276
CD2AP CD2BP2 CD300A CD300LB CD300LD CD300LF CD302 CD320 CD33 CD34 CD37 CD38 CD3D CD3E CD3G CD4 CD40 CD44 CD46 CD47 CD48 CD52 CD53 CD55 CD58
CD59 CD6 CD63 CD68 CD69 CD70 CD72 CD74 CD79A CD79B CD80 CD81 CD82 CD83 CD84 CD8A CD9 CD93 CD99L2 CD99P1 CDA CDADC1 CDAN1 CDC123 CDC14A
CDC14B CDC16 CDC20 CDC20B CDC23 CDC25A CDC25B CDC25C CDC26 CDC27 CDC34 CDC37 CDC37L1 CDC40 CDC42 CDC42BPA CDC42BPB CDC42BPG CDC42EP1 CDC42EP2 CDC42EP3 CDC42EP4 CDC42EP5 CDC42SE1 CDC42SE2
CDC45 CDC5L CDC6 CDC7 CDC73 CDCA2 CDCA3 CDCA4 CDCA5 CDCA7 CDCA7L CDCA8 CDCP1 CDH1 CDH10 CDH11 CDH12 CDH13 CDH15 CDH17 CDH18 CDH2 CDH20 CDH22 CDH23
CDH24 CDH26 CDH3 CDH4 CDH5 CDH6 CDH7 CDH8 CDH9 CDHR1 CDHR2 CDHR5 CDIN1 CDIP1 CDIPT CDK1 CDK10 CDK11A CDK11B CDK12 CDK13 CDK14 CDK16 CDK17 CDK18
CDK19 CDK2 CDK20 CDK2AP1 CDK2AP2 CDK3 CDK4 CDK5 CDK5R1 CDK5R2 CDK5RAP1 CDK5RAP2 CDK5RAP3 CDK6 CDK7 CDK8 CDK9 CDKAL1 CDKL1 CDKL2 CDKL3 CDKL4 CDKL5 CDKN1A CDKN1B
CDKN1C CDKN2A CDKN2A-AS1 CDKN2AIP CDKN2B CDKN2B-AS1 CDKN2C CDKN2D CDKN3 CDNF CDO1 CDON CDPF1 CDR2 CDR2L CDS1 CDS2 CDT1 CDV3 CDX2 CDX4 CEACAM1 CEACAM18 CEACAM3 CEACAM4
CEACAM5 CEACAM6 CEACAM7 CEBPA CEBPB CEBPD CEBPE CEBPG CEBPZ CECR2 CECR7 CEL CELA2A CELA2B CELF1 CELF4 CELF6 CELSR1 CELSR2 CELSR3 CEMIP CEMP1 CENATAC CENPA CENPB
CENPBD1P CENPC CENPE CENPF CENPH CENPI CENPK CENPL CENPM CENPN CENPO CENPP CENPQ CENPS CENPS-CORT CENPT CENPU CENPV CENPW CEP104 CEP112 CEP120 CEP126 CEP131 CEP135
CEP15 CEP152 CEP162 CEP164 CEP170 CEP170B CEP19 CEP192 CEP20 CEP250 CEP290 CEP295 CEP350 CEP41 CEP43 CEP44 CEP55 CEP57 CEP57L1 CEP63 CEP68 CEP70 CEP72 CEP76 CEP78
CEP83 CEP85 CEP85L CEP89 CEP95 CEP97 CEPT1 CER1 CERCAM CERK CERKL CERS1 CERS2 CERS4 CERS5 CERS6 CERT1 CES1 CES2 CES4A CETN1 CETN2 CETN3 CETN4P CETP
CFAP100 CFAP119 CFAP126 CFAP144 CFAP161 CFAP184 CFAP20 CFAP206 CFAP20DC CFAP210 CFAP221 CFAP263 CFAP276 CFAP298 CFAP299 CFAP300 CFAP36 CFAP410 CFAP418 CFAP43 CFAP45 CFAP46 CFAP47 CFAP52 CFAP53
CFAP57 CFAP58 CFAP61 CFAP65 CFAP68 CFAP69 CFAP70 CFAP73 CFAP74 CFAP77 CFAP90 CFAP91 CFAP92 CFAP95 CFAP97 CFAP97D1 CFD CFDP1 CFH CFHR5 CFL1 CFL1P1 CFL2 CFLAR CFLAR-AS1
CFP CFTR CGAS CGB7 CGGBP1 CGN CGNL1 CGREF1 CGRRF1 CH25H CHAC1 CHAC2 CHAD CHADL CHAF1A CHAF1B CHAMP1 CHCHD1 CHCHD10 CHCHD2 CHCHD3 CHCHD4 CHCHD5 CHCHD6 CHCHD7
CHCT1 CHD1 CHD1L CHD2 CHD3 CHD4 CHD5 CHD6 CHD7 CHD8 CHD9 CHDH CHEK1 CHEK2 CHEK2P2 CHERP CHFR CHGA CHGB CHI3L1 CHIA CHIC1 CHIC2 CHID1 CHKA
CHKB CHKB-CPT1B CHL1 CHLSN CHM CHMP1A CHMP1B CHMP2A CHMP2B CHMP3 CHMP4A CHMP4B CHMP4C CHMP5 CHMP6 CHMP7 CHN1 CHN2 CHORDC1 CHP1 CHP2 CHPF CHPF2 CHPT1 CHRAC1
CHRD CHRDL1 CHRDL2 CHRM1 CHRM2 CHRM4 CHRM5 CHRNA10 CHRNA2 CHRNA3 CHRNA4 CHRNA5 CHRNA6 CHRNA7 CHRNA9 CHRNB1 CHRNB2 CHRNB3 CHRNB4 CHRNE CHST1 CHST10 CHST11 CHST12 CHST13
CHST14 CHST15 CHST2 CHST3 CHST4 CHST5 CHST6 CHST7 CHST8 CHST9 CHSY1 CHSY3 CHTF18 CHTF8 CHTOP CHUK CHURC1 CHURC1-FNTB CIAO1 CIAO2A CIAO2B CIAO3 CIAPIN1 CIART CIB1
CIB2 CIB3 CIBAR1 CIBAR1-DT CIBAR1P2 CIC CIDEA CIDEC CIDECP1 CIITA CILK1 CILP CIMAP1A CIMAP1B CIMAP2 CIMIP2B CIMIP2C CIMIP5 CIMIP6 CINP CIP2A CIPC CIRBP CIRBP-AS1 CIRSR
CISD1 CISD2 CISD3 CISH CIT CITED1 CITED2 CITED4 CIZ1 CKAP2 CKAP2L CKAP4 CKAP5 CKB CKLF CKLF-CMTM1 CKM CKMT2 CKS1B CKS2 CLASP1 CLASP2 CLASRP CLCC1 CLCF1
CLCN1 CLCN2 CLCN3 CLCN4 CLCN5 CLCN6 CLCN7 CLCNKA CLDN1 CLDN11 CLDN12 CLDN14 CLDN15 CLDN16 CLDN19 CLDN2 CLDN20 CLDN22 CLDN23 CLDN24 CLDN25 CLDN3 CLDN4 CLDN5 CLDN6
CLDN7 CLDND1 CLDND2 CLEC11A CLEC12B CLEC14A CLEC16A CLEC17A CLEC1A CLEC1B CLEC2B CLEC2D CLEC2L CLEC3A CLEC4GP1 CLEC6A CLEC9A CLECL1 CLGN CLHC1 CLIC1 CLIC2 CLIC3 CLIC4 CLIC5
CLIC6 CLINT1 CLIP1 CLIP2 CLIP4 CLK1 CLK2 CLK3 CLK4 CLLU1-AS1 CLMB CLMN CLMP CLN3 CLN5 CLN6 CLN8 CLNK CLNS1A CLOCK CLP1 CLPB CLPP CLPS CLPSL2
CLPTM1 CLPTM1L CLPX CLRN1 CLRN1-AS1 CLRN2 CLSPN CLSTN1 CLSTN2 CLSTN3 CLTA CLTB CLTC CLTCL1 CLU CLUH CLUHP3 CLUL1 CLVS1 CLVS2 CLXN CLYBL CMA1 CMAHP CMAS
CMBL CMC1 CMC2 CMC4 CMIP CMKLR1 CMKLR2 CMPK1 CMPK2 CMSS1 CMTM2 CMTM3 CMTM4 CMTM5 CMTM6 CMTM7 CMTM8 CMTR1 CMTR2 CMYA5 CNBD2 CNBP CNDP2 CNEP1R1 CNGA3
